GO term: cobalt ion transmembrane transporter activity
Species: Xenopus tropicalis
Database: Gene Ontology annotations
Description: Enables the transfer of cobalt (Co2+) ions from one side of a membrane to the other.
Identifier: GO:0015087
Parent terms: is a transition metal ion transmembrane transporter activity
Aspect: molecular function
Evidence codes: IBA biological aspect of ancestor

Genes annotated directly (1):
- slc11a2 (solute carrier family 11 member 2): enables, IBA
